Kinase: MAK (male germ cell associated kinase)
Species: Homo sapiens
Database: KEA3, PhosphoSitePlus 2021 library
Content: substrates from PhosphoSitePlus

Substrates (1):
MAK
